microRNA set: regulation of renal output by angiotensin (GO:0002019)
Species: Homo sapiens
Database: miEAA, GO Annotations indirect mature

microRNAs (2):
hsa-miR-26b-5p, hsa-miR-335-5p
